Regulator (lncRNA or gene): NRCP
Species: Homo sapiens
Database: LncTarD

Positively regulated targets (2):
- GPI (glucose-6-phosphate isomerase): Ovarian cancer, cell growth(+); PMID 26686630
- STAT1 (signal transducer and activator of transcription 1): Ovarian cancer, interact with protein, cell growth(+); PMID 26686630
